hsa-miR-1251-5p
Homo sapiens, DIANA-TarBase v9

Targets supported by HITS-CLIP (87):
ADGRL2 UBE2V1 SUPT20H BRAF RC3H2 MGAT5 MTR FOXG1 WASF1 BIVM-ERCC5 STRN4 CAPN15 SALL4 MRAS CCSER2 PPP1R21 ANKRD44 POLR2B CABLES1 ANP32B CREBBP SEC24A HSPA4 FMNL3 PRMT6
RTF1 ZDHHC23 VCPIP1 ZBTB11 COG3 ATP7A MAK16 WTAP ALDH18A1 ARL8B CNOT6 ATOSB NFASC MYO1C APBA1 IPO8 RASAL2 ERCC5 MGA EXOC7 PRUNE2 FZD3 RAD17 KIAA1217 EIF4G2
IARS1 ERCC6L2 PPT1 ODR4 USP9X NEDD1 DAAM2 HDLBP RCOR3 ADSS2 UGCG CNTNAP5 PSME4 PRRC2C TEK ATP5F1B EIF3A CALM1 BCLAF3 POLR3C KTN1 ICMT PEDS1-UBE2V1 IGSF3 BAZ2B
GREB1 KDM6A ECPAS CUL4B KLF6 AP1AR SLC4A10 DLD RFX7 SEPTIN7 MPDZ COP1
